Organism: Homo sapiens
Source: Rat Genome Database Pathway Ontology annotations
Evidence codes: IEA electronic annotation

Genes annotated directly: IEA from KEGG (91):
ACP5, ANGPT1, ATP6AP1, ATP6V0A1, ATP6V0A2, ATP6V0A4, ATP6V0B, ATP6V0C, ATP6V0D1, ATP6V0D2, ATP6V0E1, ATP6V0E2, ATP6V1A, ATP6V1B1, ATP6V1B2, ATP6V1C1, ATP6V1C2, ATP6V1D, ATP6V1E1, ATP6V1E2, ATP6V1F, ATP6V1G1, ATP6V1G2, ATP6V1G3, ATP6V1H,
CCL2, CCL20, CCL3, CCL3L1, CCL3L3, CCL5, CD28, CD80, CD86, CSF1, CSF2, CTLA4, CTSK, CTSL, CXCL1, CXCL12, CXCL5, CXCL6, CXCL8, FLT1, FOS, HLA-DMA, HLA-DMB, HLA-DOA, HLA-DOB,
HLA-DPA1, HLA-DPB1, HLA-DQA1, HLA-DQA2, HLA-DQB1, HLA-DRA, HLA-DRB1, HLA-DRB3, HLA-DRB4, HLA-DRB5, ICAM1, IFNG, IL11, IL15, IL17A, IL18, IL1A, IL1B, IL23A, IL6, ITGAL, ITGB2, JUN, LTB, MMP1,
MMP3, PGF, TCIRG1, TEK, TGFB1, TGFB2, TGFB3, TLR2, TLR4, TNF, TNFRSF11A, TNFSF11, TNFSF13, TNFSF13B, VEGFA, VEGFB

Pathway: rheumatoid arthritis pathway
Rheumatoid arthritis is an autoimmune condition characterized by persistent inflammation. Several pro-inflammatory cytokines and chemokines are over-activated.
Identifier: PW:0001019
Synonyms: atrophic arthritis pathway; rheumatic arthritis pathway; rheumatic polyarthritis pathway; rheumatoid arthritis disease pathway
Parent terms: is a arthritis pathway
